Relations of Homo sapiens ADAM15 in curated interaction databases, through Pathway Commons

ADAM15 interacts with ABL1 (IntAct/HPRD) [PMID 11741929]; ADAM33 (IntAct/BioGRID) [PMID 28514442, 33961781]; ARHGEF6 (IntAct/BioGRID/HPRD) [PMID 16374509]; ARHGEF7 (IntAct/BioGRID/HPRD) [PMID 16374509]; ATXN1 (IntAct/BioGRID) [PMID 32296183]; BANP (IntAct/BioGRID) [PMID 25416956]; BRICD5 (BioGRID) [PMID 33961781]; BTK (IntAct) [PMID 25825872]; CANX (IntAct/BioGRID) [PMID 29568061, 35271311]; CLEC2B (BioGRID) [PMID 33961781]; CST1 (BioGRID) [PMID 36369321]; CUL3 (BioGRID) [PMID 35563538]; CX3CL1 (IntAct) [PMID 24789099]; DPP4 (BioGRID) [PMID 34709727]; ECEL1 (BioGRID) [PMID 33961781]; EDN3 (BioGRID) [PMID 33961781]; ESR2 (BioGRID) [PMID 29509190]; FBXO6 (BioGRID) [PMID 22268729, 32409323]; FHL3 (IntAct/BioGRID) [PMID 25416956]; FUT8 (BioGRID) [PMID 33961781]; FYN (IntAct/BioGRID/HPRD) [PMID 11741929, 16374509]; GRB2 (IntAct/BioGRID/HPRD) [PMID 11741929, 16374509, 18296648, 25825872]; HCK (IntAct/BioGRID/HPRD) [PMID 11741929, 16374509, 25825872]; HNRNPH1 (BioGRID) [PMID 26760575]; ITGA5 (IntAct/HPRD) [PMID 9914169, 24789099].
ADAM15 interacts with ITGA9 (HPRD) [PMID 11882657]; ITGAV (HPRD) [PMID 11882657]; ITGB1 (HPRD) [PMID 9914169, 11882657]; ITGB3 (IntAct/HPRD) [PMID 11882657, 24789099]; ITK (IntAct) [PMID 25825872]; ITSN1 (IntAct) [PMID 25825872]; LCK (IntAct/BioGRID/HPRD) [PMID 11741929, 16374509, 25825872]; LMBR1L (BioGRID) [PMID 31073040]; LYN (IntAct/BioGRID/HPRD) [PMID 16374509, 25825872]; LYPD4 (BioGRID) [PMID 33961781]; MAD2L1 (BioGRID) [PMID 11741929]; MAD2L2 (IntAct/BioGRID) [PMID 10527948, 10531379]; MAPK1 (BioGRID) [PMID 18296648]; MAPK3 (BioGRID) [PMID 18296648]; NCF1 (IntAct) [PMID 25825872]; NCK1 (IntAct/BioGRID/HPRD) [PMID 16374509, 18296648]; NONO (BioGRID) [PMID 31815296]; NPHP1 (IntAct/BioGRID/HPRD) [PMID 16374509, 25825872]; NUP62 (IntAct/BioGRID) [PMID 25416956]; ODAM (IntAct/BioGRID) [PMID 32296183]; OSTF1 (IntAct) [PMID 25825872]; PACSIN3 (IntAct/BioGRID/HPRD) [PMID 10531379, 16374509]; PHB2 (HPRD) [PMID 16374509]; PIK3R1 (IntAct) [PMID 25825872]; PLD3 (BioGRID) [PMID 35007762].
ADAM15 interacts with PRG2 (BioGRID) [PMID 33961781]; PTK6 (BioGRID) [PMID 18296648]; RBPMS (IntAct/BioGRID) [PMID 25416956]; RIMBP3 (IntAct) [PMID 25825872]; SDF2L1 (BioGRID) [PMID 33961781]; SFTPC (BioGRID) [PMID 33961781]; SH3D19 (BIND/HPRD) [PMID 15280379]; SH3GL2 (IntAct/BioGRID/HPRD) [PMID 10531379]; SH3GLB1 (IntAct/BioGRID) [PMID 16374509]; SH3PXD2A (IntAct/BioGRID) [PMID 16374509, 18296648, 25825872]; SH3RF1 (IntAct/HPRD) [PMID 16374509]; SH3RF3 (IntAct/BioGRID/HPRD) [PMID 16374509]; SNX30 (BioGRID) [PMID 16374509]; SNX33 (IntAct/BioGRID) [PMID 16374509, 25825872, 32296183]; SNX9 (IntAct/BioGRID/HPRD) [PMID 10531379, 16374509, 25825872]; SORBS1 (IntAct/HPRD) [PMID 16374509]; SORBS2 (IntAct/BioGRID/HPRD) [PMID 16374509]; SORBS3 (HPRD) [PMID 16374509]; SP4 (IntAct/BioGRID) [PMID 25416956]; SPAG5 (IntAct) [PMID 10531379]; SRC (IntAct/BioGRID/HPRD) [PMID 11741929, 16374509, 18296648, 25825872]; ST8SIA5 (BioGRID) [PMID 33961781]; STX6 (HPRD) [PMID 16374509]; TEC (IntAct) [PMID 25825872]; TGOLN2 (BioGRID) [PMID 35696571].
ADAM15 interacts with TMEM106B (BioGRID) [PMID 33545068]; TMPRSS11B (BioGRID) [PMID 34709727]; TMPRSS2 (BioGRID) [PMID 34709727]; TMPRSS4 (BioGRID) [PMID 34709727]; TRIM25 (BioGRID) [PMID 29117863]; TRIP13 (IntAct/BioGRID/HPRD) [PMID 16189514]; YES1 (IntAct/BioGRID/HPRD) [PMID 16374509].
ADAM15 is in a complex with ITGA5 (CORUM) [PMID 9914169]; ITGA9 (CORUM) [PMID 11882657]; ITGAV (CORUM) [PMID 11882657]; ITGB1 (CORUM) [PMID 9914169, 11882657]; ITGB3 (CORUM) [PMID 11882657].